Disease: Microphthalmos, Autosomal Recessive
Species: Homo sapiens
Database: DisGeNET, curated associations
UMLS: C4551977
Class: Disease or Syndrome

Associated genes (7):
- ALDH1A3 (aldehyde dehydrogenase 1 family member A3): score 0.30; ORPHANET; 1 papers
- SIX6 (SIX homeobox 6): score 0.30; ORPHANET; 0 papers
- OTX2 (orthodenticle homeobox 2): score 0.30; ORPHANET; 1 papers
- SOX2 (SRY-box transcription factor 2): score 0.30; ORPHANET; 1 papers
- GDF3 (growth differentiation factor 3): score 0.30; ORPHANET; 1 papers
- RAX (retina and anterior neural fold homeobox): score 0.30; ORPHANET; 1 papers
- VSX2 (visual system homeobox 2): score 0.30; ORPHANET; 1 papers
